Set: MP_ABNORMAL_RHOMBOMERE_3_MORPHOLOGY
Species: Mus musculus
Database: MSigDB 2026.2.Mm, Mammalian Phenotype Ontology
Description: any structural anomaly of the third transiently divided segment of the developing rhombencephalon; rhombomeres are lineage restricted, express different genes from one another, and adopt different developmental fates; rhombomeres are numbered in caudal to rostral order
Exact source: MP:0012792

Members (6):
- Egr2 (early growth response 2)
- Ldb1 (LIM domain binding 1)
- Hoxa2 (homeobox A2)
- Zic2 (zinc finger protein of the cerebellum 2)
- Lmx1a (LIM homeobox transcription factor 1 alpha)
- Hoxa1 (homeobox A1)
